Organism: Homo sapiens
Source: DSigDB
Evidence: ChEMBL activity

Targets (2):
- EHMT2 (euchromatic histone lysine methyltransferase 2): Potency 22387.2 nM
- NPSR1 (neuropeptide S receptor 1): Potency 12589.3 nM

Compound: BROMOCRIPTINE MESYLATE
